microRNA set: CNPY2
Species: Homo sapiens
Database: miEAA, NPInter mature

microRNAs (3):
hsa-miR-212-5p, hsa-miR-532-3p, hsa-miR-874-3p
